microRNA set: Lonrf3
Species: Mus musculus
Database: miEAA, miRTarBase mature

microRNAs (5):
mmu-miR-15a-5p, mmu-miR-190a-5p, mmu-miR-223-3p, mmu-miR-26a-5p, mmu-miR-362-5p
